Organism: Homo sapiens
Source: MSigDB 2026.2.Hs, Human Phenotype Ontology

Members (16):
SLC39A8, CLP1, ASAH1, VPS4A, CLCN3, MAB21L1, RNF13, TEFM, CCDC88A, AMPD2, ASPA, LIM2, PET100, ANKH, ITPR1, OPA1

Gene set: HP_VISUAL_FIXATION_INSTABILITY
Visual fixation instability. A deficit in the ability to fixate eye movements in order to stabilize images on the retina [PMID:28242738]
Exact source: HP:0025405
